cranial ganglion development
Mus musculus, Gene Ontology annotations

The process whose specific outcome is the progression of a cranial ganglion over time, from its formation to the mature structure.

Identifier: GO:0061550
Parent terms: is a ganglion development; part of cranial nerve development
Child terms with annotated genes: trigeminal ganglion development (5); facioacoustic ganglion development (3)
Aspect: biological process
Evidence codes: IMP mutant phenotype

Genes annotated directly (1):
- Ctnnb1 (catenin beta 1): involved in, IMP (happens during embryo development) PMID:11262227

Further genes annotated to more specific terms (5):
- Nrp1 (neuropilin 1)
- Sema3a (sema domain, immunoglobulin domain (Ig), short basic domain, secreted, (semaphorin) 3A)
- Nrp2 (neuropilin 2)
- Six4 (sine oculis-related homeobox 4)
- Six1 (sine oculis-related homeobox 1)
